positive regulation of signal transduction
Homo sapiens, Harmonizome dataset GO Biological Process Annotations 2025

Any process that activates or increases the frequency, rate or extent of signal transduction. (Gene Ontology, GO_0009967)

Link: http://amigo.geneontology.org/amigo/term/GO:0009967
Set type: biological process
Association: gene-biological process associations from curated gene annotations
Measurement: association by literature curation

Genes (257):
AAK1, ACVR1, ACVRL1, ADAMTS3, ADGRG1, ADIPOQ, AGPAT1, AGPAT2, APP, ARMC9, ATP6AP2, ATP6V0C, ATP6V1C2, AXL, BDNF, BMP2, BMP2K, BMP6, C1QTNF12, C3, CCBE1, CCDC134, CCL5, CCN3, CD180,
CD226, CD63, CD74, CD80, CDC73, CDH15, CDH5, CDKN2AIP, CHRFAM7A, CIBAR1, CLEC6A, CRADD, CRBN, CRLF2, CSNK2A2, CTSH, CUX2, DAB2IP, DACT1, DAND5, DCDC2, DEPDC1B, DHH, DISC1, DLG5,
DLL1, DLL4, DRC4, DSTYK, EFNA1, EMP2, ENHO, EPHA4, EPHB2, EPN2, ERFE, ESM1, EVC, F3, F7, FASN, FGF1, FGFBP3, FGFR2, FLNA, GAS6, GATA3, GATA5, GDF2, GH1,
GHRH, GHRHR, GHRL, GKAP1, GLI1, GPER1, GPRIN1, GRB10, GRIN2A, GRIN2B, GRIN2C, GRIN2D, HAND2, HAP1, HHEX, HIF1A, HOMER1, HSP90B1, IFNB1, IGF1, IGF2, IHH, IL1B, IL1R1, IL6,
IL6ST, IL7, IL7R, ILK, ING5, INS, IRS1, ITGA5, ITGAV, ITGB1, ITGB1BP1, ITGB3, JAG1, JAG2, JAK2, JCAD, KANK1, KIF7, KLK14, KLK5, KLK6, LAMA1, LAMA2, LAMB1, LAMC1,
LANCL2, LGR6, LIF, LIMS1, LIMS2, LLGL1, LMNB2, LOXL3, LY86, LY96, MACF1, MBD5, MESP1, MGAT5, MIA3, MT3, MYORG, NANOS3, NECAB2, NETO1, NID1, NLGN1, NLGN2, NLGN3, NLK,
NOD2, NOTCH2NLB, NOTCH2NLC, NPTN, NRXN1, PCDH11Y, PDCD10, PDCL, PDE6G, PDE6H, PECAM1, PHB1, PHIP, PIH1D1, PLPP3, POGLUT1, PPARG, PRKCA, PRKCB, PRKCI, PRKCZ, PRKD2, PRNP, PTEN, PTK2B,
PTPN11, PTPRC, PTPRJ, RAB34, RBPJ, RELN, RIMS1, RIMS2, RMP64, ROBO1, ROBO2, RPS3, RSPO1, RSPO2, RSPO3, RSPO4, SALL1, SASH1, SCIMP, SFRP1, SHANK1, SHANK3, SHH, SIRT1, SKI,
SLC2A4, SLC39A14, SLC6A4, SMARCA4, SMARCB1, SMOC2, SNX5, SORBS1, SORL1, SPNS1, SRC, STAT3, STK36, STX1B, SULF1, SULF2, TEDC1, TEDC2, TEK, TERT, TGFB1, TGFB2, TGFBR1, TLR2, TM2D3,
TMEM108, TNFAIP3, TNFSF11, TNXB, TP63, TPD52L1, TRAF7, TREM2, TRIM39, TRIM44, TSLP, TSPAN14, TSPAN5, TTC23, TUBD1, TXNDC15, UBE2N, UBE2V1, UCHL5, ULK3, VEGFA, VEGFB, VTN, VWF, WLS,
WNT1, WNT5A, WNT7A, ZBTB7B, ZDHHC5, ZMIZ1, ZRANB1
